Organism: Macaca mulatta
Source: Gene Ontology annotations
Aspect: molecular function
Evidence codes: IBA biological aspect of ancestor; IEA electronic annotation

Genes annotated directly (2):
- ST6GAL1: enables, IBA; IEA
- ST6GAL2: enables, IBA; IEA

GO term: beta-galactoside alpha-2,6-sialyltransferase activity
Catalysis of the reaction: CMP-N-acetylneuraminate + beta-D-galactoside = N-acetyl-alpha-neuraminyl-(2->6)-beta-D-galactosyl derivative + CMP + H+.
Identifier: GO:0003835
Synonyms: beta-galactosamide alpha-2,6-sialyltransferase activity; beta-galactoside alpha-(2,6)-sialyltransferase
Parent terms: is a sialyltransferase activity
